negative regulation of sister chromatid cohesion
Bos taurus, Gene Ontology annotations

Any process that stops, prevents, or reduces the frequency, rate or extent of sister chromatid cohesion.

Identifier: GO:0045875
Synonyms: down regulation of sister chromatid cohesion; down-regulation of sister chromatid cohesion; downregulation of sister chromatid cohesion
Parent terms: is a regulation of sister chromatid cohesion; is a negative regulation of cell cycle process; is a negative regulation of chromosome organization
Regulates: negatively regulates sister chromatid cohesion
Child terms with annotated genes: negative regulation of maintenance of sister chromatid cohesion (1)
Aspect: biological process
Evidence codes: IEA electronic annotation

Genes annotated directly (1):
- WAPL (WAPL cohesin release factor): involved in, IEA

Further genes annotated to more specific terms (1):
NAA10
